# autosomal recessive nonsyndromic deafness 12

Organism: Danio rerio
Source: Alliance of Genome Resources disease annotations
Evidence codes: IEA electronic annotation

An autosomal recessive nonsyndromic deafness that is characterized by prelingual onset with severe to profound, stable hearing loss and has material basis in mutation in the CDH23 gene on chromosome 10q22.

Associated genes (1):
- cdh23 (cadherin related 23): implicated via orthology, IEA based on CDH23 (Hsa), Cdh23 (Mmu)

Identifier: DOID:0110467
Synonyms: autosomal recessive deafness 12; AUTOSOMAL RECESSIVE NONSYNDROMIC HEARING LOSS 12; DFNB12
Parent terms: is a autosomal recessive nonsyndromic deafness
